Transcription factor: CENPA (centromere protein A)
Species: Homo sapiens
Database: ChEA3 tissue library, lymphatic
Content: genes co-expressed with the factor in samples of this tissue

Co-expressed genes (300):
NUF2, PBK, CENPH, RUMY2, BUB1B, CCNB1, NDC80, SPDL1, DHFR, TYMS, EZH2, KIF23, ARHGAP11A, LMNB1, RAD51AP1, CDC25A, H2AX, MCM4, CHEK1, SMC4, CENPU, RFC3, NUSAP1, GTSE1, CDCA2,
MCM3, BUB1, RNASEH2A, SHCBP1, BRCA1, KIFC1, CEP55, HJURP, RMI2, CIP2A, TICRR, ZWINT, C4orf46, KIF4A, RUMY3, KIF14, MAD2L1, BIRC5, MCM7, MELK, PARPBP, TPX2, SMC2, CDT1, CDCA3,
PLK4, CHAF1A, MCM10, NEK2, CENPE, DEPDC1B, E2F1, EXO1, SF3A3, UBE2T, NONO, PCNA, RFC5, MSH2, SPATA24, FANCI, KIF20B, PIF1, CDC45, DEK, H2AZ2, SERBP1, SAE1, CENPF, DLGAP5,
GINS2, SPC24, HMGB2, RRM1, CCNB2, SKA3, CCNA2, CKS2, DIAPH3, CDK1, FUNDC1, MND1, NCAPH, TCF19, RCCD1, USP1, MCM2, SPAG5, INCENP, WDHD1, RAD54L, RUMY1, TRIP13, SLBP, SKA1,
TOP2A, NCAPD2, MSH6, TFDP1, ELAVL1, DNMT1, NDC1, CCT5, AURKB, NCAPG, MIS18A, CDCA5, SRSF1, SACK1D, POLR2D, BRIP1, RBBP7, SKA2, CCT7, CDC20, WDR76, EME1, FBXO5, PLK1, SGO2,
C21orf58, NPM1, NCAPG2, FEN1, PTTG1, STMN1, CDCA8, ALYREF, LRPPRC, UBR7, POLA2, PKMYT1, CDC6, CPSF3, PSMD2, KIF20A, KIF2C, DSCC1, POLQ, PHF6, GINS1, CCNE2, CENPM, FIGNL1, UBE2S,
SNRPD1, DDIAS, PPM1G, ATAD2, FOXM1, KIF11, WDR62, CCNE1, RRS1, CCT2, CDC25C, KPNA2, ILF2, RFC4, RUMY4, POC1A, CCT6A, GMPS, UHRF1, ESCO2, GAR1, SNRPD3, MCM5, ASPM, HDAC2,
UBA2, CDCA7, KIF18B, ORC1, RAD51, ANLN, FANCA, FBXO43, NUDT21, TIMELESS, POLE2, DEPDC1, SPMIP7, RFWD3, CCDC43, WDR12, CBX3, PAQR4, PSRC1, RACGAP1, KNSTRN, GNL2, SNRNP40, PIPSL, INTS7,
SMARCB1, CDCA4, POLD1, CIT, FAM111B, PRPS2, EED, GINS3, SNRNP25, LIG1, CCT8, HELLS, DENR, MRPL37, UBE2C, TEDC2, HMGN1, LMNB2, CKAP2, UTP18, CDKN2C, TMPO, TCEA1, LIN9, KIF18A,
PRR11, C1QBP, NUDT1, GEMIN4, DNA2, DUT, STIL, RAN, HAUS1, PARP1, LRRC40, NME1, RFC2, UBE2E3, CENPI, TOPBP1, KIF15, PWP1, RUVBL1, DCUN1D5, ATP6V1C2, HDAC1, RPL12P8, CENPO, POLA1,
ACTL6A, AURKA, FANCG, CKAP5, PLAA, PKM, KNL1, IMPDH2, FAF1, VRK1, TOMM22, CKAP2L, MCM6, SF3B3, PMS2, KHDRBS1, HNRNPM, TP73, PAICS, PHF5A, TAF5, PPP1CC, SNRPE, PRIM1, JPT1,
MTREX, EPRS1, XPO1, TSR1, SUPT16H, DHRS9, ZNF367, RBBP8, SET, TUBB, RBBP4, XRCC5, TK1, CHEK2, DYNLT2B, ITGB3BP, MSNP1, MARCKSL1, ZNF215, EIF2S2P4, SNRPF, CEP57L1, DCAF13, ASF1B, MKI67
